Organism: Mus musculus
Source: Alliance of Genome Resources disease annotations
Evidence codes: IEA electronic annotation

Associated genes (2):
- Chek2 (checkpoint kinase 2): implicated via orthology, IEA based on CHEK2 (Hsa)
- Vdr (vitamin D (1,25-dihydroxyvitamin D3) receptor): implicated via orthology, IEA based on VDR (Hsa)

Disease: male breast cancer
A breast cancer that occurs in males.
Identifier: DOID:1614
Synonyms: malignant neoplasm of male breast
Parent terms: is a breast cancer; is a Male Breast Neoplasms
